Pathway: renal cell carcinoma pathway
Species: Homo sapiens
Database: Rat Genome Database Pathway Ontology annotations
Description: Renal cell cancer, although representing a small percentage of human neoplasms, has one of the highest rates of mortality amongst genitourinary cancers. Several mutated genes and associated altered pathways have been implicated in the condition but many more remain to be elucidated.
Identifier: PW:0001017
Synonyms: adenocarcinoma of kidney pathway; hypernephroma pathway; RCC pathway; renal cell cancer pathway
Parent terms: is a urogenital cancer pathway
Evidence codes: IEA electronic annotation; TAS traceable author statement

Genes annotated directly (8):
- FH (fumarate hydratase): TAS PMID:17211469; IEA from KEGG
- KDM5C (lysine demethylase 5C): TAS PMID:21654818; TAS PMID:22035299
- KDM6A (lysine demethylase 6A): TAS PMID:21654818; TAS PMID:22035299
- PBRM1 (polybromo 1): TAS PMID:21654818; TAS PMID:22035299
- SDHB (succinate dehydrogenase complex iron sulfur subunit B): TAS PMID:21771581
- SDHD (succinate dehydrogenase complex subunit D): TAS PMID:21771581
- SETD2 (SET domain containing 2, histone lysine methyltransferase): TAS PMID:21654818; TAS PMID:22035299
- VHL (von Hippel-Lindau tumor suppressor): TAS PMID:22035299; IEA from KEGG

Genes annotated directly: IEA from KEGG (68):
- AKT1 (AKT serine/threonine kinase 1)
- AKT2 (AKT serine/threonine kinase 2)
- AKT3 (AKT serine/threonine kinase 3)
- ARAF (A-Raf proto-oncogene, serine/threonine kinase)
- ARNT (aryl hydrocarbon receptor nuclear translocator)
- ARNT2 (aryl hydrocarbon receptor nuclear translocator 2)
- BRAF (B-Raf proto-oncogene, serine/threonine kinase)
- CDC42 (cell division cycle 42)
- CREBBP (CREB binding lysine acetyltransferase)
- CRK (CRK proto-oncogene, adaptor protein)
- CRKL (CRK like proto-oncogene, adaptor protein)
- CUL2 (cullin 2)
- EGLN1 (egl-9 family hypoxia inducible factor 1)
- EGLN2 (egl-9 family hypoxia inducible factor 2)
- EGLN3 (egl-9 family hypoxia inducible factor 3)
- ELOB (elongin B)
- ELOC (elongin C)
- EP300 (EP300 lysine acetyltransferase)
- EPAS1 (endothelial PAS domain protein 1)
- ETS1 (ETS proto-oncogene 1, transcription factor)
- FLCN (folliculin)
- GAB1 (GRB2 associated binding protein 1)
- GRB2 (growth factor receptor bound protein 2)
- HGF (hepatocyte growth factor)
- HIF1A (hypoxia inducible factor 1 subunit alpha)
- HRAS (HRas proto-oncogene, GTPase)
- JUN (Jun proto-oncogene, AP-1 transcription factor subunit)
- KRAS (KRas proto-oncogene, GTPase)
- MAP2K1 (mitogen-activated protein kinase kinase 1)
- MAP2K2 (mitogen-activated protein kinase kinase 2)
- MAPK1 (mitogen-activated protein kinase 1)
- MAPK3 (mitogen-activated protein kinase 3)
- MET (MET proto-oncogene, receptor tyrosine kinase)
- NRAS (NRAS proto-oncogene, GTPase)
- PAK1 (p21 (RAC1) activated kinase 1)
- PAK2 (p21 (RAC1) activated kinase 2)
- PAK3 (p21 (RAC1) activated kinase 3)
- PAK4 (p21 (RAC1) activated kinase 4)
- PAK5 (p21 (RAC1) activated kinase 5)
- PAK6 (p21 (RAC1) activated kinase 6)
- PDGFB (platelet derived growth factor subunit B)
- PGF (placental growth factor)
- PIK3CA (phosphatidylinositol-4,5-bisphosphate 3-kinase catalytic subunit alpha)
- PIK3CB (phosphatidylinositol-4,5-bisphosphate 3-kinase catalytic subunit beta)
- PIK3CD (phosphatidylinositol-4,5-bisphosphate 3-kinase catalytic subunit delta)
- PIK3CG (phosphatidylinositol-4,5-bisphosphate 3-kinase catalytic subunit gamma)
- PIK3R1 (phosphoinositide-3-kinase regulatory subunit 1)
- PIK3R2 (phosphoinositide-3-kinase regulatory subunit 2)
- PIK3R3 (phosphoinositide-3-kinase regulatory subunit 3)
- PIK3R5 (phosphoinositide-3-kinase regulatory subunit 5)
- PTPN11 (protein tyrosine phosphatase non-receptor type 11)
- RAC1 (Rac family small GTPase 1)
- RAF1 (Raf-1 proto-oncogene, serine/threonine kinase)
- RAP1A (RAP1A, member of RAS oncogene family)
- RAP1B (RAP1B, member of RAS oncogene family)
- RAPGEF1 (Rap guanine nucleotide exchange factor 1)
- RBX1 (ring-box 1)
- SLC2A1 (solute carrier family 2 member 1)
- SOS1 (SOS Ras/Rac guanine nucleotide exchange factor 1)
- SOS2 (SOS Ras/Rho guanine nucleotide exchange factor 2)
- TGFA (transforming growth factor alpha)
- TGFB1 (transforming growth factor beta 1)
- TGFB2 (transforming growth factor beta 2)
- TGFB3 (transforming growth factor beta 3)
- VEGFA (vascular endothelial growth factor A)
- VEGFB (vascular endothelial growth factor B)
- VEGFC (vascular endothelial growth factor C)
- VEGFD (vascular endothelial growth factor D)
